# ZNF214 (zinc finger protein 214)

Organism: Homo sapiens
Source: ChEA3 tissue library, colon
Content: genes co-expressed with the factor in samples of this tissue

Co-expressed genes (300):
TUBB8P10, PRELID3BP5, RP11-552J9.9, OR4P1P, ATP1B3P1, RP11-451O13.1, RP11-960H2.1, DEFA9P, RP1-102G20.4, RP11-140I16.2, AC068538.2, OR4N5, RP11-145A3.4, SRIP3, DEFB123, AC009541.1, C1QBPP1, AC012354.8, FTLP19, OR10B1P, OR4A21P, MICOS10P2, OR4K15, CSNK1A1P3, OR56A4,
AC013467.1, MAN1A2P1, OR2T33, RP11-294C11.8, SEC11B, DAP3P1, AC136352.2, CYP2T3P, BOLA3P2, RP13-13A3.1, FHP1, CTD-2557P19.4, CIR1P1, RP11-1110J8.1, RP11-780M14.1, AC144838.3, RP11-583F24.5, TUBAP1, SNRPGP10, RP11-744H18.1, RPL17P43, RP11-90D4.4, FSCB, RP11-101E19.8, KHDC1P1,
RPS20P21, MIOXP1, WBP1LP1, IGKV1D-22, SFTPC, HSPE1P2, CTD-2528L19.3, IGHV1OR15-6, AC092646.1, DUX4, DASS-161H22.6, NEK2P4, OR7E125P, ZNF859P, AC018880.1, CH17-60O17.4, CCT4P2, OR6K1P, AL161905.1, GABRG1, RPL12P6, RP11-347H15.5, TRBV11-3, RP4-796I17.5, RP11-374M1.10,
TPT1P1, RP11-231I13.2, CTC-493P15.2, NPM1P17, AC092638.1, RP11-27M5.1, HNRNPA1P1, TAS2R5, AC019185.2, AK4P6, RP11-262D11.2, ZNF603P, FKBP4P6, RPL31P58, IPMKP1, RP4-725G10.3, RP11-554D14.4, FTLP8, ABCG4, TRBV11-1, RP11-486O13.5, CTC-523E23.10, RP11-248J23.7, OR2AT1P, LONRF2P2,
NHP2P2, RP11-211N8.6, RP11-293A21.2, RP11-351I21.6, CH17-128G5.1, VDAC1P2, IGLV11-55, NHLRC1, CIAO2AP2, HSPE1P8, CH17-262O2.1, GGT2P, RP11-56M3.1, AC016734.2, RP11-521A24.1, RP11-266L9.4, RP11-588L15.1, COX5BP6, RP4-801G22.2, OPN4, PHOX2A, ZNF729, TRDV1, CLPS, TMEFF2,
SPO11, FMO6P, TPM3P2, AC007790.4, MEP1AP4, OR7E59P, BMPR1AP1, RP11-201K10.3, AC007908.1, PIH1D2, RP11-104C4.6, SCGB3A1, RP1-144F13.4, WFDC6, RPS15AP24, CTD-2315A10.2, RP11-548K12.1, PIERCE2, KLKP1, GGTLC2, NPAP1P4, MTCO1P46, SERPINH1P1, AADACL3, KRTAP13-2,
RP11-384B12.2, AC007389.2, RP11-312J18.5, IGHV1-68, AC105052.1, CLK2P1, SERBP1P6, RSL24D1P9, VTI1BP1, GGT4P, WDR88, CNGB3, RP11-19G24.1, OR7E55P, DAP3P2, RP11-637O19.3, ZNF613, C3orf49, KRT18P2, RP11-54F2.1, KRT18P45, RPL7P29, ADH5P4, RP11-570P14.1, HNRNPA1P13,
PPIAP13, ZAR1, IL13, PABPN1L, ST13P10, SUB1P1, RP11-257K9.8, FTLP15, FNDC9, FO538757.2, CSNK1A1L, CTD-2290C23.2, IGHVII-26-2, RBPJP6, RP11-812E19.9, AC087163.2, HNRNPA1P37, AP000705.8, AL138479.3, TIMCCP1, SFTPA1, RPS2P55, POLR3B, HMGCLL1, LYZL1,
RPS3AP4, PSMC1P9, CCKAR, UBQLN3, HDGFP1, PARD6A, RPL19P21, ZSCAN9, SPANXB1, RP11-309P22.1, KRT35, CMTM5, VTI1BP2, ATP5PBP6, AC022210.2, RP11-20O24.4, RP11-325P15.2, RPS24P8, IGSF11, KRT2, FNDC8, KRT16P6, NPAS1, RP11-324J13.1, CTAGE11P,
RP11-112N19.2, OR7E12P, PCOTH, IGKV2D-23, RPS26P47, PRDX3P4, AC008694.2, ADH5P3, RP11-436H11.1, AK4P1, RPL5P4, CEBPE, NDUFA9P1, HNRNPCP8, BORA, AP000295.9, CARM1LP, RPS24P17, RP11-553E24.1, RPS6P25, CBX3P2, RP11-410C4.1, ANAPC1P1, AC021876.4, RP11-468E2.6,
TIGD4, ANKRD35, RP11-360O19.5, ZNF30, MAG, ERMARD, AC004951.5, RPL10L, NAA11, COMMD8, TXNP5, RP4-641G12.4, RPS15AP11, KRT18P8, ADAD2, POM121L1P, RP11-554D14.2, GRIP1, RPL23AP59, BORCS7-ASMT, TERF1P3, RP11-557C9.1, HNRNPA1P50, BGLAP, HMGB1P41,
ST13P5, SEPTIN4, AZGP1P1, RP11-1109M24.14, RPS3AP22, SDCBPP1, KRT18P54, HNRNPA1P28, RPL21P42, OVCH1, FRG1JP, DNAJC8P1, ZNF287, HSPE1P7, HYAL3, NSRP1P1, IGHV3-76, RP11-582E3.4, DRC5, RP11-448G4.2, AC009948.7, RP3-375P9.2, CTA-215D11.4, HNRNPA1P51, G6PC2
